microRNA set: AIFM2
Species: Homo sapiens
Database: miEAA, miRTarBase mature

microRNAs (44):
hsa-miR-532-3p, hsa-miR-6817-3p, hsa-miR-188-3p, hsa-miR-5584-3p, hsa-miR-377-3p, hsa-miR-6874-3p, hsa-miR-3156-3p, hsa-miR-6735-3p, hsa-miR-5197-3p, hsa-miR-1260b, hsa-miR-140-3p, hsa-miR-6757-3p, hsa-miR-6506-5p, hsa-miR-374c-5p, hsa-miR-6769b-3p, hsa-miR-3183, hsa-miR-148b-5p, hsa-miR-1260a, hsa-miR-153-5p, hsa-miR-6845-3p, hsa-miR-655-3p, hsa-miR-4723-3p, hsa-miR-6873-3p, hsa-miR-875-5p, hsa-miR-619-5p,
hsa-miR-150-5p, hsa-miR-7110-3p, hsa-miR-629-3p, hsa-miR-6800-3p, hsa-miR-1-3p, hsa-miR-6826-5p, hsa-miR-2116-3p, hsa-miR-16-5p, hsa-miR-603, hsa-miR-3185, hsa-miR-4493, hsa-miR-342-3p, hsa-miR-4713-5p, hsa-miR-6867-3p, hsa-miR-15b-5p, hsa-miR-3168, hsa-miR-214-5p, hsa-miR-1224-3p, hsa-miR-5089-5p
